Disease: Muscle filaminopathy
Species: Homo sapiens
Database: Orphanet rare diseases and associated genes
Description: Muscle filaminopathy is a rare myofibrillar myopathy characterized by slowly progressive, proximal skeletal muscle weakness, which is initially more prominent in lower extremities and involves upper extremities with disease progression. Patients present with difficulty climbing stairs, a waddling gait, marked winging of scapula, lower back pain, paresis of limb girdle musculature, hypo-/areflexia and/or mild facial muscle weakness in rare cases. Respiratory muscle weakness is common and cardiac anomalies (conduction blocks, tachycardia, diastolic dysfunction, left ventricular hypertrophy) have been reported in some cases.
Identifier: ORPHA:171445
Parent terms: is a Myofibrillar myopathy; is a Qualitative or quantitative defects of filamin C

Associated genes (1):
- FLNC (filamin C): disease-causing germline mutation(s), PMID:15929027
